# Acetylcholine regulates insulin secretion

Organism: Homo sapiens
Source: Harmonizome dataset Reactome Pathways 2014
Set type: pathway

Genes (10):
- CHRM3 (cholinergic receptor muscarinic 3)
- GNA11 (G protein subunit alpha 11)
- GNA14 (G protein subunit alpha 14)
- GNA15 (G protein subunit alpha 15)
- GNAQ (G protein subunit alpha q)
- MARCKS (myristoylated alanine rich protein kinase C substrate)
- PLCB1 (phospholipase C beta 1)
- PLCB2 (phospholipase C beta 2)
- PLCB3 (phospholipase C beta 3)
- PRKCA (protein kinase C alpha)

Link: http://www.reactome.org/PathwayBrowser/#/R-HSA-399997
